cellular response to calcium ion
Sus scrofa, Gene Ontology annotations

Any process that results in a change in state or activity of a cell (in terms of movement, secretion, enzyme production, gene expression, etc.) as a result of a calcium ion stimulus.

Identifier: GO:0071277
Synonyms: cellular response to Ca2+ ion
Parent terms: is a response to calcium ion; is a cellular response to metal ion
Aspect: biological process
Evidence codes: IBA biological aspect of ancestor; IDA direct assay; IEA electronic annotation; ISS sequence or structural similarity

Genes annotated directly (6):
- CPNE3 (copine 3): involved in, IBA; IEA
- ALOX15 (arachidonate 15-lipoxygenase): involved in, IEA; ISS
- HPCA (hippocalcin): involved in, ISS; IEA
- CPNE2 (copine 2): involved in, IBA; IEA
- DPEP1 (dipeptidase 1): involved in, IDA PMID:11139399; IDA (occurs in epithelial cell of proximal tubule) PMID:17615681
- CPNE1 (copine 1): involved in, IBA; IEA

Genes annotated directly: involved in, IEA (21):
- ACER1 (alkaline ceramidase 1)
- ALOX5AP (arachidonate 5-lipoxygenase activating protein)
- CARF (calcium responsive transcription factor)
- CHP2 (calcineurin like EF-hand protein 2)
- CLIC4 (chloride intracellular channel 4)
- CRHBP (corticotropin releasing hormone binding protein)
- IQGAP1 (IQ motif containing GTPase activating protein 1)
- ITPKA (inositol-trisphosphate 3-kinase A)
- ITPKC (inositol-trisphosphate 3-kinase C)
- KCNH1 (potassium voltage-gated channel subfamily H member 1)
- MICU2 (mitochondrial calcium uptake 2)
- MICU3 (mitochondrial calcium uptake family member 3)
- NEUROD2 (neuronal differentiation 2)
- PLCG2 (phospholipase C gamma 2)
- PRKAA1 (protein kinase AMP-activated catalytic subunit alpha 1)
- PRKAA2 (protein kinase AMP-activated catalytic subunit alpha 2)
- RASAL1 (RAS protein activator like 1)
- SLC25A24 (solute carrier family 25 member 24)
- SMPD1 (sphingomyelin phosphodiesterase 1)
- TRPM2 (transient receptor potential cation channel subfamily M member 2)
- WNT5A (Wnt family member 5A)

Genes annotated directly: involved in, IBA (6):
- ADGRV1 (adhesion G protein-coupled receptor V1)
- CPNE4 (copine 4)
- CPNE5 (copine 5)
- CPNE6 (copine 6)
- CPNE8 (copine 8)
- CPNE9 (copine family member 9)

Genes annotated directly: involved in, ISS (4):
- CAPN3 (calpain 3)
- MEF2A (myocyte enhancer factor 2A)
- RYR1 (ryanodine receptor 1)
- MEF2C (myocyte enhancer factor 2C)
